GO0060765 regulation of androgen receptor signaling pathway
Mus musculus, miEAA, miRWalk GO mature

microRNAs (8):
- mmu-mir-132
- mmu-miR-132-3p
- mmu-miR-136-5p
- mmu-miR-15a-5p
- mmu-miR-17-5p
- mmu-miR-223-3p
- mmu-miR-26a-5p
- mmu-miR-541-5p
